Organism: Mus musculus (genes given as human orthologs)
Source: Harmonizome dataset Allen Brain Atlas Adult Mouse Brain Tissue Gene Expression Profiles
Set type: tissue
Association: gene-tissue associations by differential expression of gene across tissues
Measurement: gene expression by in situ hybridization

High expression (158):
GJC1, IFNB1, EXTL3, ABHD12B, ERO1B, EML3, SLC35E2B, SYT9, FRYL, ADARB2, TMEM131, LEF1, IRAG1, RAMP3, MB21D2, PLEKHG1, PTPN4, SOCS6, PRKCD, GPR12, TLN2, LRTM2, FLNB, SAMD5, SH3D19,
GPR151, DDAH1, RAB37, NUP37, GABBR2, SPTLC2, CCDC136, TAFA4, PEAK1, PTPN3, ADARB1, VANGL1, KCNC2, FHDC1, ZNF804A, NSMF, GSS, CACNB2, ZMAT4, GABRA4, MRPS28, TNNT1, SECISBP2L, ADGRA1, NTNG1,
IAH1, LHFPL6, PPP4R4, IYD, CRYBG1, CRYBB3, ADAMTS19, MCU, TTC19, XYLT2, GLRX2, GDF11, RAB3C, INPP4B, SHISAL1, GDPD5, CNTN4, RORA, ANAPC7, AMOTL1, SLC29A1, SLITRK6, RGS16, CTNNBIP1, EPHA1,
LAMP2, AGFG1, CLMN, RASL11A, ANKRD34C, CHRNA4, RHOU, HRH3, GBE1, RHOB, MYO5A, KDM3B, NEK1, PDP1, OSBPL5, PAXX, AFAP1, TSPAN14, RAB4A, SHC1, ATXN1, UROS, TLCD4, IGF1R, THEMIS,
CACNA1C, CHRNB2, GPC1, LRRTM1, SHC3, PRKCH, PDZD8, ARL3, SLC25A37, GRM1, LAMC3, ESYT2, RRP9, VWA3B, GRID2IP, EML1, FAM110B, CTNNB1, C11orf87, CCDC134, AVPI1, NRIP3, BOK, GLIPR2, NT5DC3,
INPP5A, PSMC3, RBFOX1, NIN, MYO5C, GTF2IRD1, PMVK, KCNJ12, SCUBE2, TCF7L2, FAM20C, OGFRL1, L1CAM, CLVS2, ADGRF5, CREG1, PPP2R5D, CACNA1G, GALNT17, ZDHHC22, F2R, OPN3, GGT7, CTRC, MICAL2,
PLCB4, BOD1L1, GPR4, SEPTIN10, IFT57, REV1, ZFAND6, SNX31

Low expression (91):
- DET1 (DET1 partner of COP1 E3 ubiquitin ligase)
- MCEMP1 (mast cell expressed membrane protein 1)
- GRXCR2 (glutaredoxin and cysteine rich domain containing 2)
- CAMP (cathelicidin antimicrobial peptide)
- DMBX1 (diencephalon/mesencephalon homeobox 1)
- ITIH1 (inter-alpha-trypsin inhibitor heavy chain 1)
- LYZL4 (lysozyme like 4)
- IL2RG (interleukin 2 receptor subunit gamma)
- PKD1L3 (polycystin 1 like 3, transient receptor potential channel interacting)
- BEST2 (bestrophin 2)
- CCL1 (C-C motif chemokine ligand 1)
- SAMD3 (sterile alpha motif domain containing 3)
- APLF (aprataxin and PNKP like factor)
- FGF19 (fibroblast growth factor 19)
- GBA1 (glucosylceramidase beta 1)
- IL22RA1 (interleukin 22 receptor subunit alpha 1)
- LIPH (lipase H)
- PGR (progesterone receptor)
- PTPRU (protein tyrosine phosphatase receptor type U)
- ADAM33 (ADAM metallopeptidase domain 33)
- OTX1 (orthodenticle homeobox 1)
- CABYR (calcium binding tyrosine phosphorylation regulated)
- RHCG (Rh family C glycoprotein)
- GARIN5A (golgi associated RAB2 interactor 5A)
- PCDHB14 (protocadherin beta 14)
- PKHD1 (PKHD1 ciliary IPT domain containing fibrocystin/polyductin)
- MMP19 (matrix metallopeptidase 19)
- CHRNB1 (cholinergic receptor nicotinic beta 1 subunit)
- ACTL7B (actin like 7B)
- EPB41L1 (erythrocyte membrane protein band 4.1 like 1)
- RYK (receptor like tyrosine kinase)
- ASB2 (ankyrin repeat and SOCS box containing 2)
- LAS1L (LAS1 like ribosome biogenesis factor)
- RWDD2B (RWD domain containing 2B)
- CPA1 (carboxypeptidase A1)
- TNFRSF11B (TNF receptor superfamily member 11b)
- CYTIP (cytohesin 1 interacting protein)
- SLC17A4 (solute carrier family 17 member 4)
- RBMX2 (RNA binding motif protein X-linked 2)
- ARHGAP5 (Rho GTPase activating protein 5)
- ALDH1L2 (aldehyde dehydrogenase 1 family member L2)
- IGBP1 (immunoglobulin binding protein 1)
- FGF4 (fibroblast growth factor 4)
- PON3 (paraoxonase 3)
- FSCN3 (fascin actin-bundling protein 3)
- MTHFD2 (methylenetetrahydrofolate dehydrogenase (NADP+ dependent) 2, methenyltetrahydrofolate cyclohydrolase)
- SRGAP3 (SLIT-ROBO Rho GTPase activating protein 3)
- SLC5A11 (solute carrier family 5 member 11)
- MTBP (MDM2 binding protein)
- MAPK12 (mitogen-activated protein kinase 12)
- HCRTR2 (hypocretin receptor 2)
- SLC19A2 (solute carrier family 19 member 2)
- SSBP2 (single stranded DNA binding protein 2)
- GPR85 (G protein-coupled receptor 85)
- GIPC2 (GIPC PDZ domain containing family member 2)
- PAH (phenylalanine hydroxylase)
- PAX9 (paired box 9)
- SLC25A43 (solute carrier family 25 member 43)
- MRGPRX3 (MAS related GPR family member X3)
- SLC22A1 (solute carrier family 22 member 1)
- EFHD1 (EF-hand domain family member D1)
- STK40 (serine/threonine kinase 40)
- PLXNA3 (plexin A3)
- COL6A1 (collagen type VI alpha 1 chain)
- SCN9A (sodium voltage-gated channel alpha subunit 9)
- ZNF362 (zinc finger protein 362)
- FOXA3 (forkhead box A3)
- WASHC1 (WASH complex subunit 1)
- TUBE1 (tubulin epsilon 1)
- SLC26A8 (solute carrier family 26 member 8)
- PPID (peptidylprolyl isomerase D)
- STK17B (serine/threonine kinase 17b)
- HSPA14 (heat shock protein family A (Hsp70) member 14)
- SLC2A9 (solute carrier family 2 member 9)
- PABPC4 (poly(A) binding protein cytoplasmic 4)
- SRMS (src-related kinase lacking C-terminal regulatory tyrosine and N-terminal myristylation sites)
- ADAM18 (ADAM metallopeptidase domain 18)
- SLA (Src like adaptor)
- BBS10 (Bardet-Biedl syndrome 10)
- DDIT4L (DNA damage inducible transcript 4 like)
- FOXB1 (forkhead box B1)
- PLEK (pleckstrin)
- MRGPRX2 (MAS related GPR family member X2)
- MED9 (mediator complex subunit 9)
- ZFP82 (ZFP82 zinc finger protein)
- ERAS (ES cell expressed Ras)
- HOXB13 (homeobox B13)
- SERPINI1 (serpin family I member 1)
- C8orf58 (chromosome 8 open reading frame 58)
- SLC35A4 (solute carrier family 35 member A4)
- WEE2 (WEE2 oocyte meiosis inhibiting kinase)

Gene set: Thalamus
The largest subdivision of the diencephalon that consists chiefly of an ovoid mass of nuclei in each lateral wall of the third ventricle and functions in the integration of sensory information. (BRENDA Tissue and Enzyme Source Ontology, BTO_0001365)
